Organism: Saccharomyces cerevisiae
Source: YeastCyc, ConsensusPathDB

Genes (11):
ADH1 ADH2 ADH3 ADH4 ADH5 ARO10 ARO9 PDC1 PDC5 PDC6 SFA1

Pathway: phenylalanine degradation
